GO0032495 response to muramyl dipeptide
Rattus norvegicus, miEAA, miRWalk GO mature

microRNAs (2):
- rno-miR-24-3p
- rno-miR-34a-5p
